Organism: Homo sapiens
Source: Enrichr library Jensen COMPARTMENTS
Set type: proteins located in a subcellular compartment
Resource: http://compartments.jensenlab.org/

Genes (20):
- FUNDC1 (FUN14 domain containing 1)
- BAK1 (BCL2 antagonist/killer 1)
- TOMM40 (translocase of outer mitochondrial membrane 40)
- ABCB6 (ATP binding cassette subfamily B member 6 (LAN blood group))
- TOMM20 (translocase of outer mitochondrial membrane 20)
- TOMM22 (translocase of outer mitochondrial membrane 22)
- MUL1 (mitochondrial E3 ubiquitin protein ligase 1)
- FUNDC2 (FUN14 domain containing 2)
- CPT1A (carnitine palmitoyltransferase 1A)
- DMPK (DM1 protein kinase)
- FIS1 (fission, mitochondrial 1)
- PINK1 (PTEN induced kinase 1)
- GDAP1 (ganglioside induced differentiation associated protein 1)
- RHOT1 (ras homolog family member T1)
- TOMM7 (translocase of outer mitochondrial membrane 7)
- ARMCX3 (armadillo repeat containing X-linked 3)
- TOMM20L (translocase of outer mitochondrial membrane 20 like)
- SYNJ2BP (synaptojanin 2 binding protein)
- RHOT2 (ras homolog family member T2)
- BNIP3 (BCL2 interacting protein 3)

Gene list: Integral component of mitochondrial outer membrane
